intramolecular transferase activity
Dictyostelium discoideum, Gene Ontology annotations

Catalysis of the transfer of a functional group from one position to another within a single molecule.

Identifier: GO:0016866
Synonyms: mutase activity
Parent terms: is a isomerase activity
Child terms with annotated genes: methylmalonyl-CoA mutase activity (1); pseudouridine synthase activity (15); intramolecular phosphotransferase activity (8); oxidosqualene cyclase activity (1); maltose alpha-D-glucosyltransferase activity (1)
Aspect: molecular function
Evidence codes: IEA electronic annotation

Genes annotated directly: enables, IEA (4):
- DDB_G0282961 (hypothetical protein)
- cas1 (cycloartenol synthase)
- DDB_G0287563 (hypothetical protein)
- DDB_G0276449 (hypothetical protein)

Further genes annotated to more specific terms (22):
DDB_G0267794 DDB_G0271796 DDB_G0277359 DDB_G0277763 DDB_G0280463 DDB_G0280831 DDB_G0281097 DDB_G0281619 DDB_G0281789 DDB_G0282715 DDB_G0283061 DDB_G0285543 DDB_G0286567 gpmA nola4 pgmA pgmB pmmA pmmB pus1 pus3 pus7
